peptidyl-tyrosine autophosphorylation
Mus musculus, Gene Ontology annotations

The phosphorylation by a protein of one or more of its own tyrosine amino acid residues, or a tyrosine residue on an identical protein.

Identifier: GO:0038083
Synonyms: tyrosine autophosphorylation
Parent terms: is a peptidyl-tyrosine phosphorylation; is a protein autophosphorylation
Aspect: biological process
Evidence codes: IDA direct assay; IMP mutant phenotype; ISO sequence orthology; ISS sequence or structural similarity

Genes annotated directly (11):
- Aatk (apoptosis-associated tyrosine kinase): acts upstream of or within, IDA PMID:11314040; IMP PMID:11314040
- Alk (anaplastic lymphoma kinase): involved in, ISS; ISO
- Ddr1 (discoidin domain receptor family, member 1): acts upstream of or within, IDA PMID:10970885 | involved in, ISS; ISO
- Erbb4 (erb-b2 receptor tyrosine kinase 4): acts upstream of or within, IDA PMID:20943952
- Igf1r (insulin-like growth factor I receptor): acts upstream of or within, IDA (occurs in heart) PMID:10100151; ISO PMID:19545541
- Insr (insulin receptor): acts upstream of or within, IDA (occurs in heart) PMID:10100151
- Ltk (leukocyte tyrosine kinase): involved in, ISS; ISO
- Ntrk1 (neurotrophic tyrosine kinase, receptor, type 1): acts upstream of or within, ISO PMID:27655914 | involved in, ISS; ISO
- Ptk2 (PTK2 protein tyrosine kinase 2): acts upstream of or within, IDA (has input PR:000049944; has output PR:000049945) PMID:27994061
- Ros1 (Ros1 proto-oncogene, receptor tyrosine kinase): acts upstream of or within, IDA PMID:7970722 | involved in, ISS
- Srms (src-related kinase lacking C-terminal regulatory tyrosine and N-terminal myristylation sites): involved in, ISS; ISO

Genes annotated directly: involved in, ISO (4):
- Ptk2b (PTK2 protein tyrosine kinase 2 beta)
- Src (src proto-oncogene, non-receptor tyrosine kinase)
- Btk (Bruton agammaglobulinemia tyrosine kinase)
- Mapk3 (mitogen-activated protein kinase 3)
